Organism: Homo sapiens
Source: miEAA, GO Annotations indirect mature

microRNAs (829):
hsa-let-7a-2-3p, hsa-let-7a-3p, hsa-let-7a-5p, hsa-let-7b-3p, hsa-let-7b-5p, hsa-let-7c-3p, hsa-let-7c-5p, hsa-let-7d-5p, hsa-let-7e-5p, hsa-let-7f-1-3p, hsa-let-7f-2-3p, hsa-let-7f-5p, hsa-let-7g-3p, hsa-let-7g-5p, hsa-let-7i-5p, hsa-miR-1-3p, hsa-miR-100-5p, hsa-miR-101-3p, hsa-miR-103a-3p, hsa-miR-103b, hsa-miR-106a-5p, hsa-miR-106b-5p, hsa-miR-10a-3p, hsa-miR-10a-5p, hsa-miR-10b-3p,
hsa-miR-1185-1-3p, hsa-miR-1185-2-3p, hsa-miR-1206, hsa-miR-1224-3p, hsa-miR-1225-3p, hsa-miR-1226-3p, hsa-miR-1226-5p, hsa-miR-1227-5p, hsa-miR-1228-5p, hsa-miR-1233-3p, hsa-miR-1233-5p, hsa-miR-1236-5p, hsa-miR-1238-5p, hsa-miR-124-3p, hsa-miR-124-5p, hsa-miR-1245a, hsa-miR-1249-5p, hsa-miR-1251-5p, hsa-miR-1252-3p, hsa-miR-1252-5p, hsa-miR-1253, hsa-miR-1255a, hsa-miR-1255b-5p, hsa-miR-125a-3p, hsa-miR-125b-1-3p,
hsa-miR-125b-2-3p, hsa-miR-125b-5p, hsa-miR-126-3p, hsa-miR-126-5p, hsa-miR-1260a, hsa-miR-1260b, hsa-miR-1262, hsa-miR-1264, hsa-miR-1265, hsa-miR-1266-3p, hsa-miR-127-5p, hsa-miR-1270, hsa-miR-1273h-5p, hsa-miR-1275, hsa-miR-1277-5p, hsa-miR-1278, hsa-miR-128-3p, hsa-miR-1285-3p, hsa-miR-1287-5p, hsa-miR-129-5p, hsa-miR-1296-3p, hsa-miR-1297, hsa-miR-1301-3p, hsa-miR-1303, hsa-miR-1304-3p,
hsa-miR-1304-5p, hsa-miR-1305, hsa-miR-130a-3p, hsa-miR-130b-3p, hsa-miR-130b-5p, hsa-miR-132-3p, hsa-miR-1321, hsa-miR-1322, hsa-miR-1324, hsa-miR-133b, hsa-miR-134-5p, hsa-miR-1343-5p, hsa-miR-135a-5p, hsa-miR-135b-5p, hsa-miR-138-5p, hsa-miR-139-5p, hsa-miR-140-3p, hsa-miR-140-5p, hsa-miR-142-5p, hsa-miR-143-3p, hsa-miR-143-5p, hsa-miR-145-5p, hsa-miR-146a-5p, hsa-miR-146b-5p, hsa-miR-148a-3p,
hsa-miR-148b-3p, hsa-miR-149-3p, hsa-miR-149-5p, hsa-miR-150-3p, hsa-miR-150-5p, hsa-miR-151a-3p, hsa-miR-151a-5p, hsa-miR-153-3p, hsa-miR-153-5p, hsa-miR-155-3p, hsa-miR-155-5p, hsa-miR-15a-5p, hsa-miR-15b-5p, hsa-miR-16-5p, hsa-miR-17-5p, hsa-miR-181a-5p, hsa-miR-181b-5p, hsa-miR-181c-5p, hsa-miR-181d-5p, hsa-miR-182-5p, hsa-miR-1827, hsa-miR-183-5p, hsa-miR-185-3p, hsa-miR-185-5p, hsa-miR-186-3p,
hsa-miR-186-5p, hsa-miR-188-3p, hsa-miR-18a-3p, hsa-miR-18a-5p, hsa-miR-18b-5p, hsa-miR-1909-5p, hsa-miR-190a-3p, hsa-miR-191-5p, hsa-miR-1915-5p, hsa-miR-192-3p, hsa-miR-192-5p, hsa-miR-193b-3p, hsa-miR-193b-5p, hsa-miR-194-5p, hsa-miR-195-5p, hsa-miR-196a-3p, hsa-miR-196a-5p, hsa-miR-196b-5p, hsa-miR-197-3p, hsa-miR-199a-3p, hsa-miR-199a-5p, hsa-miR-199b-3p, hsa-miR-199b-5p, hsa-miR-19a-3p, hsa-miR-19b-3p,
hsa-miR-200a-5p, hsa-miR-200b-3p, hsa-miR-200b-5p, hsa-miR-200c-3p, hsa-miR-200c-5p, hsa-miR-202-3p, hsa-miR-203a-3p, hsa-miR-203a-5p, hsa-miR-204-5p, hsa-miR-205-3p, hsa-miR-2052, hsa-miR-208a-3p, hsa-miR-208b-3p, hsa-miR-20a-5p, hsa-miR-20b-5p, hsa-miR-21-5p, hsa-miR-210-3p, hsa-miR-210-5p, hsa-miR-2110, hsa-miR-2113, hsa-miR-212-3p, hsa-miR-214-5p, hsa-miR-215-5p, hsa-miR-216a-3p, hsa-miR-216a-5p,
hsa-miR-217-5p, hsa-miR-218-5p, hsa-miR-219a-1-3p, hsa-miR-219b-5p, hsa-miR-22-3p, hsa-miR-221-3p, hsa-miR-221-5p, hsa-miR-222-3p, hsa-miR-222-5p, hsa-miR-223-3p, hsa-miR-224-3p, hsa-miR-2276-3p, hsa-miR-2392, hsa-miR-23a-3p, hsa-miR-23b-3p, hsa-miR-24-3p, hsa-miR-25-3p, hsa-miR-2681-5p, hsa-miR-2682-5p, hsa-miR-26a-5p, hsa-miR-26b-5p, hsa-miR-27a-3p, hsa-miR-27b-3p, hsa-miR-296-5p, hsa-miR-29a-3p,
hsa-miR-29b-3p, hsa-miR-29c-3p, hsa-miR-300, hsa-miR-301a-3p, hsa-miR-301b-3p, hsa-miR-302a-3p, hsa-miR-302a-5p, hsa-miR-302b-3p, hsa-miR-302c-3p, hsa-miR-302c-5p, hsa-miR-302d-3p, hsa-miR-302e, hsa-miR-3065-5p, hsa-miR-30a-3p, hsa-miR-30a-5p, hsa-miR-30b-3p, hsa-miR-30c-5p, hsa-miR-30d-5p, hsa-miR-3115, hsa-miR-3117-5p, hsa-miR-3118, hsa-miR-3119, hsa-miR-3120-3p, hsa-miR-3122, hsa-miR-3124-3p,
hsa-miR-3125, hsa-miR-3126-5p, hsa-miR-3128, hsa-miR-3129-5p, hsa-miR-3133, hsa-miR-3135b, hsa-miR-3136-3p, hsa-miR-3143, hsa-miR-3145-5p, hsa-miR-3150a-3p, hsa-miR-3150b-3p, hsa-miR-3153, hsa-miR-3154, hsa-miR-3156-3p, hsa-miR-3160-5p, hsa-miR-3163, hsa-miR-3164, hsa-miR-3173-3p, hsa-miR-3175, hsa-miR-3177-5p, hsa-miR-3179, hsa-miR-3183, hsa-miR-3184-5p, hsa-miR-3187-3p, hsa-miR-3187-5p,
hsa-miR-3190-5p, hsa-miR-3194-3p, hsa-miR-32-3p, hsa-miR-32-5p, hsa-miR-3202, hsa-miR-320a-3p, hsa-miR-324-3p, hsa-miR-324-5p, hsa-miR-325, hsa-miR-328-5p, hsa-miR-330-3p, hsa-miR-331-3p, hsa-miR-335-3p, hsa-miR-335-5p, hsa-miR-338-5p, hsa-miR-339-5p, hsa-miR-33a-3p, hsa-miR-340-3p, hsa-miR-340-5p, hsa-miR-342-3p, hsa-miR-345-5p, hsa-miR-34a-3p, hsa-miR-34a-5p, hsa-miR-34b-3p, hsa-miR-34b-5p,
hsa-miR-34c-5p, hsa-miR-3529-5p, hsa-miR-3606-5p, hsa-miR-3609, hsa-miR-3611, hsa-miR-3613-3p, hsa-miR-3613-5p, hsa-miR-3614-5p, hsa-miR-3616-3p, hsa-miR-3617-5p, hsa-miR-362-5p, hsa-miR-3620-3p, hsa-miR-363-3p, hsa-miR-3652, hsa-miR-3658, hsa-miR-3659, hsa-miR-3662, hsa-miR-3665, hsa-miR-3666, hsa-miR-367-3p, hsa-miR-3672, hsa-miR-3680-5p, hsa-miR-3681-3p, hsa-miR-3686, hsa-miR-3689a-3p,
hsa-miR-3689b-3p, hsa-miR-3689c, hsa-miR-3691-3p, hsa-miR-3692-3p, hsa-miR-3714, hsa-miR-371a-5p, hsa-miR-371b-5p, hsa-miR-372-3p, hsa-miR-372-5p, hsa-miR-373-3p, hsa-miR-373-5p, hsa-miR-374a-5p, hsa-miR-375-3p, hsa-miR-376c-3p, hsa-miR-378c, hsa-miR-379-5p, hsa-miR-381-3p, hsa-miR-381-5p, hsa-miR-382-5p, hsa-miR-3913-5p, hsa-miR-3916, hsa-miR-3925-3p, hsa-miR-3926, hsa-miR-3929, hsa-miR-3942-3p,
hsa-miR-3974, hsa-miR-409-3p, hsa-miR-410-3p, hsa-miR-421, hsa-miR-423-5p, hsa-miR-424-5p, hsa-miR-425-5p, hsa-miR-4257, hsa-miR-4260, hsa-miR-4264, hsa-miR-4266, hsa-miR-4268, hsa-miR-4269, hsa-miR-4271, hsa-miR-4272, hsa-miR-4280, hsa-miR-4282, hsa-miR-4284, hsa-miR-4289, hsa-miR-429, hsa-miR-4295, hsa-miR-4299, hsa-miR-4306, hsa-miR-4307, hsa-miR-4318,
hsa-miR-432-5p, hsa-miR-4328, hsa-miR-4427, hsa-miR-4428, hsa-miR-4430, hsa-miR-4433a-3p, hsa-miR-4433b-3p, hsa-miR-4434, hsa-miR-4435, hsa-miR-4447, hsa-miR-4451, hsa-miR-4456, hsa-miR-4458, hsa-miR-4465, hsa-miR-4470, hsa-miR-4472, hsa-miR-4474-5p, hsa-miR-4475, hsa-miR-4477a, hsa-miR-4478, hsa-miR-4481, hsa-miR-4482-3p, hsa-miR-4486, hsa-miR-449a, hsa-miR-449b-3p,
hsa-miR-449b-5p, hsa-miR-449c-5p, hsa-miR-4500, hsa-miR-4501, hsa-miR-4504, hsa-miR-4505, hsa-miR-450a-1-3p, hsa-miR-450a-5p, hsa-miR-4510, hsa-miR-4514, hsa-miR-4516, hsa-miR-4517, hsa-miR-451b, hsa-miR-4524a-5p, hsa-miR-4524b-5p, hsa-miR-4525, hsa-miR-4528, hsa-miR-4531, hsa-miR-4533, hsa-miR-4536-5p, hsa-miR-4537, hsa-miR-454-3p, hsa-miR-455-3p, hsa-miR-4635, hsa-miR-4641,
hsa-miR-4644, hsa-miR-4649-3p, hsa-miR-4649-5p, hsa-miR-4650-3p, hsa-miR-4658, hsa-miR-4659a-3p, hsa-miR-4659b-3p, hsa-miR-4660, hsa-miR-4661-3p, hsa-miR-4665-5p, hsa-miR-4666a-3p, hsa-miR-4668-3p, hsa-miR-4668-5p, hsa-miR-4675, hsa-miR-4680-3p, hsa-miR-4683, hsa-miR-4684-5p, hsa-miR-4689, hsa-miR-4691-5p, hsa-miR-4692, hsa-miR-4693-3p, hsa-miR-4694-3p, hsa-miR-4695-3p, hsa-miR-4695-5p, hsa-miR-4697-3p,
hsa-miR-4701-3p, hsa-miR-4701-5p, hsa-miR-4704-5p, hsa-miR-4705, hsa-miR-4706, hsa-miR-4708-3p, hsa-miR-4709-5p, hsa-miR-4711-3p, hsa-miR-4716-3p, hsa-miR-4717-3p, hsa-miR-4719, hsa-miR-4720-3p, hsa-miR-4722-5p, hsa-miR-4723-3p, hsa-miR-4723-5p, hsa-miR-4724-5p, hsa-miR-4725-3p, hsa-miR-4728-5p, hsa-miR-4729, hsa-miR-4731-5p, hsa-miR-4732-5p, hsa-miR-4733-5p, hsa-miR-4734, hsa-miR-4735-3p, hsa-miR-4737,
hsa-miR-4739, hsa-miR-4741, hsa-miR-4742-5p, hsa-miR-4743-5p, hsa-miR-4745-5p, hsa-miR-4747-5p, hsa-miR-4749-3p, hsa-miR-4749-5p, hsa-miR-4755-3p, hsa-miR-4756-5p, hsa-miR-4758-5p, hsa-miR-4760-3p, hsa-miR-4762-3p, hsa-miR-4762-5p, hsa-miR-4764-5p, hsa-miR-4765, hsa-miR-4768-3p, hsa-miR-4772-3p, hsa-miR-4776-3p, hsa-miR-4779, hsa-miR-4784, hsa-miR-4786-5p, hsa-miR-4789-5p, hsa-miR-4793-3p, hsa-miR-4795-3p,
hsa-miR-4796-3p, hsa-miR-4797-3p, hsa-miR-4797-5p, hsa-miR-4798-3p, hsa-miR-4804-3p, hsa-miR-483-3p, hsa-miR-483-5p, hsa-miR-484, hsa-miR-485-5p, hsa-miR-486-3p, hsa-miR-490-3p, hsa-miR-491-5p, hsa-miR-493-3p, hsa-miR-493-5p, hsa-miR-494-3p, hsa-miR-495-3p, hsa-miR-496, hsa-miR-497-5p, hsa-miR-498-5p, hsa-miR-499a-3p, hsa-miR-499a-5p, hsa-miR-499b-3p, hsa-miR-5008-5p, hsa-miR-500a-3p, hsa-miR-500b-5p,
hsa-miR-5010-3p, hsa-miR-5010-5p, hsa-miR-5011-5p, hsa-miR-502-5p, hsa-miR-503-5p, hsa-miR-504-3p, hsa-miR-504-5p, hsa-miR-5047, hsa-miR-505-3p, hsa-miR-505-5p, hsa-miR-506-5p, hsa-miR-507, hsa-miR-508-5p, hsa-miR-5089-5p, hsa-miR-509-3-5p, hsa-miR-511-3p, hsa-miR-511-5p, hsa-miR-512-3p, hsa-miR-513a-5p, hsa-miR-516a-5p, hsa-miR-517-5p, hsa-miR-5187-3p, hsa-miR-5189-3p, hsa-miR-5189-5p, hsa-miR-5192,
hsa-miR-5193, hsa-miR-5196-3p, hsa-miR-5196-5p, hsa-miR-5197-3p, hsa-miR-519a-3p, hsa-miR-519b-3p, hsa-miR-519c-3p, hsa-miR-519d-3p, hsa-miR-520a-3p, hsa-miR-520b-3p, hsa-miR-520c-3p, hsa-miR-520d-3p, hsa-miR-520e-3p, hsa-miR-520g-3p, hsa-miR-520h, hsa-miR-522-3p, hsa-miR-526b-3p, hsa-miR-526b-5p, hsa-miR-541-3p, hsa-miR-542-3p, hsa-miR-543, hsa-miR-544a, hsa-miR-548ag, hsa-miR-548ah-5p, hsa-miR-548ai,
hsa-miR-548aj-5p, hsa-miR-548an, hsa-miR-548at-5p, hsa-miR-548au-3p, hsa-miR-548ba, hsa-miR-548c-3p, hsa-miR-548f-5p, hsa-miR-548g-5p, hsa-miR-548q, hsa-miR-548s, hsa-miR-548x-5p, hsa-miR-550a-3p, hsa-miR-552-5p, hsa-miR-554, hsa-miR-555, hsa-miR-556-5p, hsa-miR-557, hsa-miR-5579-5p, hsa-miR-558, hsa-miR-5580-3p, hsa-miR-5586-3p, hsa-miR-5589-5p, hsa-miR-5590-3p, hsa-miR-561-3p, hsa-miR-5680,
hsa-miR-5681a, hsa-miR-5681b, hsa-miR-5682, hsa-miR-5688, hsa-miR-5691, hsa-miR-5692a, hsa-miR-5693, hsa-miR-5695, hsa-miR-5696, hsa-miR-5698, hsa-miR-570-5p, hsa-miR-5700, hsa-miR-5703, hsa-miR-571, hsa-miR-574-3p, hsa-miR-574-5p, hsa-miR-5787, hsa-miR-579-3p, hsa-miR-582-5p, hsa-miR-584-3p, hsa-miR-588, hsa-miR-589-3p, hsa-miR-590-3p, hsa-miR-591, hsa-miR-593-5p,
hsa-miR-595, hsa-miR-601, hsa-miR-603, hsa-miR-604, hsa-miR-605-3p, hsa-miR-605-5p, hsa-miR-606, hsa-miR-6072, hsa-miR-6074, hsa-miR-6076, hsa-miR-6079, hsa-miR-6089, hsa-miR-610, hsa-miR-612, hsa-miR-6124, hsa-miR-6126, hsa-miR-6127, hsa-miR-6129, hsa-miR-6130, hsa-miR-6133, hsa-miR-6134, hsa-miR-615-3p, hsa-miR-616-5p, hsa-miR-619-5p, hsa-miR-620,
hsa-miR-622, hsa-miR-624-5p, hsa-miR-625-5p, hsa-miR-628-3p, hsa-miR-634, hsa-miR-636, hsa-miR-641, hsa-miR-646, hsa-miR-6499-3p, hsa-miR-6500-3p, hsa-miR-6502-3p, hsa-miR-6505-5p, hsa-miR-6506-5p, hsa-miR-6507-3p, hsa-miR-6508-5p, hsa-miR-651-3p, hsa-miR-6512-3p, hsa-miR-6512-5p, hsa-miR-6513-5p, hsa-miR-6514-3p, hsa-miR-6516-5p, hsa-miR-652-3p, hsa-miR-654-5p, hsa-miR-656-3p, hsa-miR-657,
hsa-miR-660-3p, hsa-miR-661, hsa-miR-664b-3p, hsa-miR-665, hsa-miR-670-5p, hsa-miR-671-5p, hsa-miR-6715b-3p, hsa-miR-6715b-5p, hsa-miR-6720-5p, hsa-miR-6728-3p, hsa-miR-6729-3p, hsa-miR-6729-5p, hsa-miR-6731-5p, hsa-miR-6733-5p, hsa-miR-6734-3p, hsa-miR-6734-5p, hsa-miR-6735-3p, hsa-miR-6736-3p, hsa-miR-6736-5p, hsa-miR-6739-3p, hsa-miR-6739-5p, hsa-miR-6741-5p, hsa-miR-6742-3p, hsa-miR-6746-5p, hsa-miR-6755-3p,
hsa-miR-6755-5p, hsa-miR-6756-5p, hsa-miR-6758-3p, hsa-miR-6758-5p, hsa-miR-6760-5p, hsa-miR-6763-5p, hsa-miR-6766-5p, hsa-miR-6769b-3p, hsa-miR-6770-5p, hsa-miR-6771-3p, hsa-miR-6771-5p, hsa-miR-6776-5p, hsa-miR-6778-5p, hsa-miR-6779-5p, hsa-miR-6780a-5p, hsa-miR-6780b-5p, hsa-miR-6782-5p, hsa-miR-6783-5p, hsa-miR-6785-5p, hsa-miR-6787-3p, hsa-miR-6789-3p, hsa-miR-6790-5p, hsa-miR-6792-3p, hsa-miR-6794-5p, hsa-miR-6795-5p,
hsa-miR-6797-3p, hsa-miR-6797-5p, hsa-miR-6799-5p, hsa-miR-6804-5p, hsa-miR-6805-3p, hsa-miR-6807-3p, hsa-miR-6807-5p, hsa-miR-6808-3p, hsa-miR-6808-5p, hsa-miR-6811-3p, hsa-miR-6817-3p, hsa-miR-6818-5p, hsa-miR-6820-3p, hsa-miR-6825-5p, hsa-miR-6827-3p, hsa-miR-6827-5p, hsa-miR-6828-3p, hsa-miR-6828-5p, hsa-miR-6829-5p, hsa-miR-6830-3p, hsa-miR-6832-5p, hsa-miR-6834-5p, hsa-miR-6835-5p, hsa-miR-6838-5p, hsa-miR-6841-3p,
hsa-miR-6841-5p, hsa-miR-6842-3p, hsa-miR-6844, hsa-miR-6846-5p, hsa-miR-6847-3p, hsa-miR-6847-5p, hsa-miR-6848-5p, hsa-miR-6849-3p, hsa-miR-6856-5p, hsa-miR-6858-5p, hsa-miR-6859-5p, hsa-miR-6860, hsa-miR-6864-3p, hsa-miR-6864-5p, hsa-miR-6865-3p, hsa-miR-6866-5p, hsa-miR-6867-5p, hsa-miR-6868-5p, hsa-miR-6870-5p, hsa-miR-6871-3p, hsa-miR-6871-5p, hsa-miR-6873-3p, hsa-miR-6873-5p, hsa-miR-6875-3p, hsa-miR-6875-5p,
hsa-miR-6878-5p, hsa-miR-6879-3p, hsa-miR-6883-5p, hsa-miR-6884-5p, hsa-miR-6885-3p, hsa-miR-6885-5p, hsa-miR-6887-5p, hsa-miR-6888-5p, hsa-miR-6890-3p, hsa-miR-6891-3p, hsa-miR-6891-5p, hsa-miR-6892-5p, hsa-miR-6893-5p, hsa-miR-7-1-3p, hsa-miR-7-2-3p, hsa-miR-7-5p, hsa-miR-7106-5p, hsa-miR-7109-5p, hsa-miR-7110-3p, hsa-miR-7111-5p, hsa-miR-7153-5p, hsa-miR-7155-3p, hsa-miR-7159-3p, hsa-miR-7160-5p, hsa-miR-744-5p,
hsa-miR-758-3p, hsa-miR-759, hsa-miR-765, hsa-miR-766-3p, hsa-miR-766-5p, hsa-miR-767-3p, hsa-miR-767-5p, hsa-miR-769-3p, hsa-miR-769-5p, hsa-miR-7703, hsa-miR-7843-3p, hsa-miR-7850-5p, hsa-miR-7974, hsa-miR-7978, hsa-miR-802, hsa-miR-8055, hsa-miR-8060, hsa-miR-8067, hsa-miR-8073, hsa-miR-8074, hsa-miR-8079, hsa-miR-8080, hsa-miR-8085, hsa-miR-8485, hsa-miR-873-3p,
hsa-miR-874-3p, hsa-miR-874-5p, hsa-miR-876-3p, hsa-miR-877-5p, hsa-miR-887-5p, hsa-miR-889-5p, hsa-miR-890, hsa-miR-892b, hsa-miR-892c-5p, hsa-miR-9-5p, hsa-miR-922, hsa-miR-92a-1-5p, hsa-miR-92a-2-5p, hsa-miR-92a-3p, hsa-miR-92b-3p, hsa-miR-93-5p, hsa-miR-935, hsa-miR-936, hsa-miR-939-3p, hsa-miR-939-5p, hsa-miR-940, hsa-miR-942-3p, hsa-miR-942-5p, hsa-miR-944, hsa-miR-95-5p,
hsa-miR-9500, hsa-miR-98-3p, hsa-miR-98-5p, hsa-miR-99a-5p

microRNA set: protein destabilization (GO:0031648)
